# Higd2a

Organism: Mus musculus
Source: miEAA, miRTarBase mature

microRNAs (2):
mmu-miR-124-3p mmu-miR-425-5p
